Set: CP in caudal subicular cortex
Species: Homo sapiens
Database: Harmonizome dataset Allen Brain Atlas Prenatal Human Brain Tissue Gene Expression Profiles
Set type: tissue
Association: gene-tissue associations by differential expression of gene across tissues
Measurement: gene expression by microarray

High expression (1641):
SYAP1, PDXDC1, GP6, DUSP28, CLCN1, TTLL8, SERF1A, SERF1B, KSR2, SLC16A11, LOC440084, STARD7-AS1, CLDN8, RAB11FIP3, SLAMF1, AXIN1, ZDHHC19, GTPBP10, CNNM3, PDE3B, RBM45, HEATR4, WHR1, LYRM1, JAK2,
PJVK, IL12RB2, DHTKD1, PTEN, WDR47, AMACR, ATF7, EIF4A2, ZNF510, SPACA5, IDO2, MED21, PKD2L2, USF3, TMEM135, MORF4L2, PARG, USP9Y, GTF2H3, LPGAT1, ST8SIA4, STXBP5L, ATP13A3, MIR4453HG, RIMBP2,
UHMK1, TMBIM4, KBTBD8, PRM1, POLR1A, LOC100128416, LIPT1, DDX42, MSH3, FCRL3, RAB28, WFDC5, THAP1, CDC27, ZBTB34, CDK7, FBXO22, DDX21, ACTR6, TEX19, ZNF596, SMG1P2, KIRREL3-AS3, AMN1, HSPA1L,
ATXN7L3B, CDC40, TOMM70, TNFRSF11A, C2orf81, NCOA4, ZNRF2, ENOPH1, RAP2A, LOC100132261, NIT2, KLF8, ACER2, GNAI3, FAM171B, ZSCAN12P1, SLC6A15, ZNF420, ERCC8, CDC42SE2, MRPS30, IPO5, NFE2L3P2, EIF2S3, ZNHIT3,
PPAT, RYR3, SRSF10, ZNF277, DPYSL2, DIP2C, NIPSNAP3B, TXNDC9, EFCAB3, TRPV5, GSKIP, EAF2, FAXC, ZNF532, CAMK4, ABHD5, GRK3, NARS2, PDCD10, COG5, CCNC, DHX34, STX6, SACM1L, SLC71A1,
RAD17, C1GALT1C1, MSH4, BTRC, HECW2, LOC100288929, ZNF26, HDX, RTN4IP1, UAP1, ZNF302, ASAH1, CYP2C18, CSNK1A1L, YTHDF3, SLC12A8, COPS2, FBXL4, SLC25A16, NEXMIF, TSEN2, FAR2, TAT, MTRF1, DHDDS,
TLK1, PRR34, SLC35G1, SMG1P5, TMX3, G2E3, FARS2, SMIM12, SIRT5, KRTAP5-11, HSF2, CHSY3, HNF1B, PACC1, OTUD7B, COMMD8, PTCD2, CCDC178, TRIQK, CUL4B, KCNK7, ZNF605, CHRNA5, DHX29, ACSL4,
CAPZA2, BIRC6, SMCO3, CCZ1, RWDD2A, GFM1, SNX4, MED13L, MAGEH1, ZNF607, LOC100147773, CDC5L, INO80D, HSFX1, ENTPD5, ARL10, APOL5, ZMPSTE24, SLC44A5, DNAJB9, SEC24D, CACNG5, PACRGL, MCHR2-AS1, TTC33,
RPUSD4, VMP1, C4orf36, ORC5, NSMAF, VEZT, LOC731157, DCUN1D5, PHF14, GNG10, FAM43A, DYNC2LI1, KBTBD3, HMGN4, AIDA, SLCO1A2, KIF21A, OSBPL8, ZNF468, CBR4, EIF5A2, BRMS1L, TTL, LCOR, STX17-AS1,
BLOC1S2, NIPSNAP3A, CCNG2, GPATCH1, MIOS, DIPK1A, CBFB, CXADR, ZFP37, MORC3, CSNK1G3, PDS5B, IDH1, MPC2, GDAP1, ERMARD, ATG12, PEX3, HINT3, TRIM71, NXPE3, ZBTB14, SYT16, ME2, AADAT,
CNOT9, TRIM23, C18orf32, GPN3, IQCJ, CCDC82, CCZ1B, EML2, SNX6, TULP2, LYPLA1, DPH6, KIR2DL1, ANKAR, STX12, STARD4, CFAP418, CCDC117, DYNLT1, MTMR7, ZNF10, SARNP, DNAJB4, ARFGAP3, ALDH1L2,
KPNA5, SKIDA1, PCF11, RBBP7, YIPF5, RELCH, FZD6, KDM6A, NR4A3, GTF2E1, XIRP1, SCAND3, GPHRB, NTS, SMIM15, WASHC3, NAE1, TBC1D12, YEATS4, LOC442517, TMOD3, EXOC8, PTRH2, UBA3, DUSP12,
SLC38A2, CAPN5, FOSL2, GRK7, ENTPD2, CEP15, HLA-DOB, RCBTB2, MBOAT2, LRRC40, RAD50, PEX7, ABHD10, ADAMTS3, ZFY, YIPF4, ARMC10, DNAJA3, FA2H, COPB1, LOC100130987, BTN2A1, MOCS2, AP1AR, MTERF3,
EFCAB7, DPY30, SLC11A2, SLC25A26, PDS5A, CDC50A, FAM171A1, FBXO45, MAPDA, CAV2, ELOVL5, UBE2Q2, PDE1A, ATP5PB, DYRK2, SKP2, BTNL8, HIKESHI, ADAMTS7P3, RINT1, OBI1, HERC4, RIGI, IARS2, EXO5,
STYX, MRPL3, NUP160, TIGAR, TOGARAM1, TXNL1, FMNL2, ARMC1, HDAC9, ALG6, OSTM1, NCK1, ABL1, MFN1, TAF2, GCNT1, TAB3, RUFY2, EFL1, SMIM14, KIN, PSMA3, SAMD8, STATH, OTULIN,
SBNO1, BZW1, MARS2, LDB3, PUM3, MRPS23, ODF2L, MRPL15, VPS37A, CHL1, CAPN7, RBX1, WDR26, ZC3H8, C8orf48, TFB2M, ZNF77, MED13, SNX25, DENND4A, TSPAN13, LOC441228, ADSS2, NDUFA5, SACK1F,
GTPBP8, IZUMO2, PSMA2, SH3BGR, PYROXD1, RSL24D1P11, PCDH8, KLRD1, OR8U9, MMAA, ARID4A, MRPS28, SEC22A, ZNF12, PDHA1, GUF1, MCCC2, DENND1B, OR8U1, BTBD10, ZNF551, FUNDC1, ACTR3, DISC1, EXOC1,
RNF11, CCPG1, ACTR10, GABRB3, PSMD14, SLC30A5, CNTNAP3P2, PIGL, RSL24D1, ZNF547, EPS15, MSMO1, LOC100129484, RHEB, NDUFB5, ZNF181, C20orf202, CPLANE2, RIMOC1, MRPL39, MFN2, PLIN4, SPANXA2-OT1, RSBN1L, COQ6,
FNDC1, PLCL2, PPP3CA, GNPAT, STIM2, OPCML, ZFP1, MTHFD2, GRAMD1B, PTPN12, NAGPA, COPS5, RB1CC1, PCMT1, CSRNP3, KLF10, DCTN6, ZBTB5, RBM7, CTSE, OXSM, SC5D, DMAC2L, TDP2, HENMT1,
NDFIP2, AAK1, ZC2HC1A, HLA-DRB3, THUMPD1, DCAF13, DMPK, LOC100131289, ARMC10P1, CES4A, ANKRD45, THAP5, SMC6, SKIL, TOMM34, NSUN3, SENP1, TWF1, RNF212, ARL14EP, ADPRM, C9orf72, BTNL9, ZAR1, BAG4,
SRP9, PEX13, DAPK1, NUP88, P2RX1, HMGCLL1, CLK1, NIPA2, PRPF18, EIF2A, TMEM74, ERGIC2, TNPO1, RBM48, UTP18, ITFG1, CSGALNACT2, FBXL5, BTBD7, TMEM161B, ARHGAP21, DKFZP586I1420, IDE, CMPK1, ATP6V0E2-AS1,
DPH5, PHF5A, TMEM167A, PLEKHH1, GTF2H1, TMF1, ATG4C, THAP12, ERP44, MRPL44, ZNF530, CDC37L1, LOC647030, ATP5F1C, EML5, TXNRD1, QRSL1, ARF4, PLEKHA3, PCDHB14, TRAM1L1, ABRAXAS2, SMURF2, TMEM198B, KLHL2,
MRPL1, ZNF563, ZBED8L, OR13C8, IMPA1, SLITRK4, SCRN3, PEX5, LOC440461, TRIM14, RIOK2, KLHL7, PDCD5, FAM114A2, RSAD2, CYP2U1, RLIM, ZNF518B, RBM34, ATG5, UFM1, METTL18, KRT39, GGH, ASB7,
LINC00526, ACBD3, FLJ30679, ADGRB3, AFM, LOC100133299, HIF1A, LRP12, METTL21A, ITPR3, SYT4, UTP6, BCAP29, MAGEB4, VPS26A, SREK1IP1, ADGRG2, VBP1, TMEM198, NFU1, LOC284600, APLF, MOB4, LOC286359, NEK1,
FER1L6-AS2, UBE2K, PHTF2, ZNF45, ATP2C1, FBXO3, SBF2, GLMN, GEMIN2, NECAB1, TXNDC15, DCPH1, LOC284441, LOC100128816, LYSMD3, VAMP4, DCAF6, TDRD9, ETFRF1, RAB39B, UBA6, MEGF9, LINC00482, TMEM140, ZNF28,
VPS13B, C1orf198, LRRC3, TMOD2, MAP4K5, PPA1, VSTM4, CRY1, DMAC1, TRAPPC8, DYNC1LI1, SNRNP48, TMEM183A, ZNF578, LARS1, HYCC1, COL24A1, HAUS1, SLC45A3, EPC1, TAF9, TMED2, POLR3F, PPP4R1L, CETN3,
AHSG, CYLD, TBC1D15, IQSEC3, NAPG, TOMM20, TSNAX, CCP110, CCDC112, UBR3, HBS1L, PTPRG, PFKFB2, PTPN9, SSX2IP, ARRDC1, LRPPRC, RNF14, TRIM37, UBE2W, CXADRP3, PTBP2, MC3R, CCDC126, ZNF569,
OSBPL3, COIL, RICTOR, SSTR5, ZNF684, TMEM167B, PPP4R3A, MPV17L, VRK1, IGSF23, VPS29, ZNF137P, TRMT6, SLC51A, PUS7L, HIGD1A, ATAD1, CYP2A6, MATR3, ZBTB7B, HECTD1, ZNF837, GSR, ACAT1, ZC3H15,
PLGRKT, THAP2, LINC01465, PPM1E, PSPC1, PAIP1, UBE3A, SNX16, LOC400099, PIKFYVE, ZNF845, ALKBH1, CDK17, POLR3K, LOC642929, HNMT, LIN28A, KIAA0319, RARS1, ZFAND6, APC, VGLL2, PSME4, PSMC2, AQP10,
IL17C, PPP1CB, TRABD2A, EEF1B2, NCOA7, SAMHD1, SLC30A9, UBE2Q2P1, KMT5B, PTGES3, ANKIB1, GOLT1B, LOC100288788, ACVR1C, PSMD10, SEC24B, LANCL1, SEL1L, ZNF33B, LOC100131564, LIN7A, VN1R10P, FBXO4, RPAP2, PAPSS1,
FAM201B, HOMER1, TTLL10, SENP8, DNAJB14, RAP1A, ZNF135, UGCG, CLDN12, TOP2B, TTC5, OR56A5, GUSB, MTIF3, COPS8, ZMYM2, ZNF626, WNK1, PCSK5, ABHD17B, PNLDC1, SLC10A7, FLJ32154, BRS3, C2orf69,
SPRED1, SH3RF3-AS1, FAM218A, RRM2B, DDX3Y, PSMC6, MKRN1, CCNH, NRDE2, NLGN1, GGPS1, RHOT1, HSPA4, RBM26, NUDT12, GMFB, COMMD2, MTMR6, LDHC, BMS1P1, STX16, UBR5, EMC3, HPS3, NUP42,
FLJ23867, DNAJA1, STARD13, PDXDC2P, CYP3A43, OR10R2, SCP2, OGDH, CSNK1G1, PGGHG, POLR1D, MYNN, RAD1, OGFOD1, PPP1R2B, FGF13, ZNF700, SFRP5, KCNJ14, TMEFF1, GPD2, NR1I2, LOC729409, NDUFS1, RUNX2,
ZNF525, CCDC148, TMEM106B, TRARG1, STAT5B, FBXO36, BIN3-IT1, COQ3, ZNF668, MSANTD3, ISCA1, CPN2, CBX3, RABGAP1, TAF1L, MAP4K3, TADA1, ZNF235, MAP3K21, GPR160, IQCB1, ZNF189, SMN2, NRP1, ZNF883,
DSCC1, DND1P1, TMED8, PTP4A2, TVP23C, ZNF23, SMCHD1, CSNK1A1P1, GOLM2, SEC14L3, CCT6A, SUB1, NAA30, GTF2H2B, MRPS5, MAPK6, TMEM116, DUSP3, ZFR, MDN1, TDRD3, OR4C16, CAND1, LOC344382, IAH1,
ZKSCAN5, SQLE, LAMTOR3, ZNF527, MRPL42, RNF138, CRPPA, MTM1, ZBED10P, UBA2, ADO, ZDHHC20, GCLM, CBY3, SLC2A9, LINC00977, TMED3, PHKB, LOC400750, ZNF41, LOC100130815, KLHL32, LINC00938, ITK, GGT6,
OSTCP2, SLC16A14, OR2AK2, SILC1, PEX11B, B4GALT4, TUB, PPEF1, TOP1, SLC25A40, LIM2, KIR3DL1, TIA1, STAU1, FSD1L, ATP10D, SOCS7, MXRA5, RLN3, PLGLB2, ITIH4, CHORDC1, ATP9A, NME1, TRPA1,
ZNF611, CAV1, TMEM181, ZNF582, USP14, CSNK1A1, MSL3B, OR6V1, ANKRA2, CFAP95, KIF27, NUP153, ZNF485, LTN1, ECPAS, TUSC3, ZNF230, RPSAP9, TAS2R41, ACTR8, ACVR1B, B4GALNT2, RAPGEF1, WDSUB1, SDHB,
LOC389765, ZNF285, TIMM17A, GART, GTF2A2, OTUD3, SEMA4D, PTX4, LOC646517, CRBN, PES1, CSF2RA, MARCHF7, KCNT1, ARMC2, COPS3, ST3GAL6, SPIN3, CCDC91, MYBPC3, NNT, RPRD1A, SUMO1, TAF5, REG3A,
SLAIN1, C1GALT1, ASNSD1, ARPP19, CEP57L1, CLHC1, ARHGAP27P1, CTAGE1, TYRO3, RPS6KA6, ZNF140, LOC100272216, NDUFB3, OR8D1, RLIG1, PMS1, TASOR, PSMA6, ZNF697, ANKRD27, RNMT, TRHR, SEC24A, DPM1, DOP1A,
LMBRD1, RALGPS2, LYPLAL1, ALG11, ARV1, LOC727820, COMMD3, OPA1, TIPE3, IFT52, FAM221B, SIRPB1, PJA2, SERAC1, EPCAM, CDH11, HAUS2, GPX2, GMPR2, TMEM9B, TBC1D7, LTAP1, ARF6, PAWR, DNAJC19,
ZNF711, TCN1, COX15, TRPM3, TUBE1, LOC442572, MNAT1, SH2D7, PRRC1, GUSBP5, KRTAP13-2, LOC729680, MDS2, GABRB2, RCHY1, TEX12, UTP15, ANKRD13C, EIF3E, TMEM126B, ZNF658, ATP8A2, RPA4, GOLGA8A, EID3,
TRAPPC11, SUMO2, C9orf40, ZNF345, CCDC186, DELEC1, ZNF567, STEEP1, C11ORF48, ZBTB2, CASQ2, EIF4E3, SKIC3, TMOD4, CFAP141, NFE2L3, FYTTD1, RUBCNL, FERRY3, ZBTB44, TIMMDC1, BOD1L2, PIGF, ZNF808, LUC7L3,
GARIN2, HYCC2, HCAR2, LSMEM1, PLAA, CCN2, EPS8L3, RAP1B, TPD52, EXTL1, ZUP1, KLHDC4, XKR4, CDKL4, HSF2BP, LAMTOR1, EI24, FATE1, TXNDC2, GET1, SUMO1P1, C1orf94, BMI1, SKIC8, RGS7,
ZSWIM6, BLID, AKAP5, TRPV4, REG1CP, ARB2A, TOR1A, MTOR, GFM2, VPS54, ATG4A, GNPTAB, CCDC90B, LRRC49, POLR1B, ABI2, MRPL19, ARHGAP42, CHRM1, EIF3D, MMP16, LTV1, HERC2P2, DIMT1, ZNF774,
KIF2A, WWTR1-AS1, FBXO33, RBM11, CCNG1, TCEAL1, TBK1, UBE2D1, MTA2, OR5A2, OCA2, SELENOT, CLCA1, SLC29A4P1, L1TD1, IL36R, DYNC1I2P1, IL26, NDUFA9, MARCHF5, IL22RA2, SPI1, THSD7B, FAM201A, CNOT6,
RENBP, ATRX, RIPK3, TTC27, RIF1, PSMB5, HOXB13, LRCH2, JAKMIP3, LETMD1, AGPS, ZNF616, C10orf88, POLK, ACTR3C, AASDH, UTP14A, PHOSPHO2, KANSL2, MED31, DLGAP1, DDX19B, DNAJC13, ZBED4, TMEM50B,
EDEM1, GEMIN6, CDC73, PRPF39, MAP2K4, CETN4P, KLHL5, CYB5R4, RIMKLB, NUDT21, ZNF324, CREBZF, CSAD, TCF4, ST3GAL4, STXBP5, LINC01547, APIP, PTBP3, DYNC1I2, HIVEP1, SLC4A5, COL6A5, HTR2B, SIRT4,
PIGG, ATF2, SCAF8, OR1N1, VSIG8, SHPRH, MGC16142, CRYGD, RAB5A, TANGO6, UCHL3, CRYZL1, USPL1, IER3IP1, OR2T27, SLC26A9, DDI2, RAMAC, NDUFB6, PDP1, ADAMTSL5, CEP170, ADAD2, KLHL27, IL32,
ZNF597, TMCO1, HYKK, TRADD, LOC644450, TBC1D30, INSIG2, SLC66A3, CABP2, COX16, GPATCH11, RAB33A, PLAAT5, ANAPC4, RPP38-DT, GALNT3, AFF4, ORC4, APAF1, ALG5, ZNF248, CCDC171, RUNX1-IT1, B3GALT2, MTMR3,
RPSAP15, TNFRSF10B, CTDSPL2, ZNG1F, TNFSF11, TRIAP1, ESCO1, VPS13C, RPP40, PRO2012, SLC43A1, RGS17, CCDC142, OSGIN2, NDUFB1, ABCC1, ZNF792, HUS1B, FBXO15, DLG1, ECHDC1, ZNF225, THOC7, LAMP3, VN1R5,
TSPAN17, KL, LRRC37A17P, ZNF283, MAP3K2, HEATR5B, MYL9, CTTNBP2, LOC441666, OSTC, CHMP5, HDAC11, ATMIN, RCOR1, BAGE4, TRMT61B, FRY, LOC653602, KNG1, ASNS, COG3, TYW2, ELOVL3, TP53RK, NRAS,
HSPA8, ERI1, MIR155HG, POLR2B, LRAT, KIAA1328, CLASP2, PSTK, DLD, PAK1, SAMTOR, LINC00900, WDFY3, HOXB9, GRIA2, RHAG, YWHAH-AS1, TRAPPC9, DDHD1, PFKFB3, RYR1, KRT4, PAQR3, MITD1, VXN,
DUSP5P1, SIRAL2, NUDCD1, LOC284926, NSUN4, NPS, ARID4B, MFSD1, LRP1B, NUCB2, NTNG2, IFT81, IRGC, BTF3L4, PTH2R, VESTAR, RFESD, NAA15, RFX7, HUS1, CPD, ZNF404, SERPINI1, MGAT2, NEURL1B,
BTN3A1, ASB16, OR2AG2, DCAF17, RERGL, PLPPR1, MRPL45, LCN6, TMEM128, CNTNAP3, CGGBP1, F2RL3, FNBP1L, SDAD1, ACVR1, PDHX, SPRTN, NAMPT, ETF1, PIGX, ETV1, RFLNB, PHLPP2, FAM76B, FASTKD2,
C6orf120, TMEM59, HOXD8, HIP1, NADK, WASF1, KIAA0408, LOC399900, TAF4B, DDX5, RNF216P1, USP46, RABGGTB, ATP11B, NDST4, ODF1, PMPCB, AZGP1, AFG3L2, TAF1D, LIN7C, SNRNP27, BBS9, PARL, MTPAP,
TMEM273, SNX7, ADAM9, SEC62, GUCA1A, MIB1, UBXN4, ZNF644, KIAA1586, TFAM, RNF32, RETREG1, UTP14C, BNC1, PTGR2, ZFAND1, TAF11, CHAT, SSTR2, KIAA1671, KRTAP1-4, UBE2J1, RTP3, ADGRL4, ZNF765,
RHEX, NDUFAF6, YARS2, GHRLOS, ZNF727, SMIM13, SF3B6, METAP1, SFXN4, USP37, TYW1, TAP2, MBIP, LY6E, ZNF410, CIPC, IGFBP3, HECTD4, TRIML2, TOMM40L, GLIPR1L2, CADPS2, LRRC46, SNX27, HIBADH,
CLIC2, HCAR1, TMEM253, CXCR1, AKR1C6P, SCT, LRRTM2, USP33, RBMX2, DCD, VPS13A, ACTRT2, ZRANB3, PARGP1, DNAJC18, LRRC2, SPPL2A, HNRNPDL, CFAP97, ZBTB12, A4GALT, RTN4, TMEM150C, RAD9B, AGL,
BCAS2, ABHD13, PITPNB, ASCC2, CCDC66, MTLN, PTX3, ST20-AS1, GTF3C3, SLC35A1, AIFM1, PRPF40A, ZNF300, OTUD6B, TTC13, ZNF396, ZRANB2, BRK1, SAR1B, PHAX, GALNT4, EIF2S1, GPR37, OR6M1, KCNK2,
ZNF514, RUFY3, ABCE1, ATP5PO, RPL15, PLRG1, RALB, SSBP1, PPIL4, ENTPD6, MTHFD1L, MANSC4, PSMA4, COMMD10, ZNF252P, BBS7, DOK6, BPNT2, HTATIP2, DPPA2, ENSA, NUP54, SACS, EHMT1, ORC3,
HSPA13, SPG21, LYZL1, RPE, SLC39A6, OTOP2, LATS1, MTF2, B3GNT5, COA6, XRN2, KCNMB4, MRGBP, KRT38, CYB5B, MFSD6, ZNF488, IRGM, SPAST, NPTN, APP, NDFIP1, CASP12, COQ10B, CEBPG,
NLK, P2RX7, METTL8, ADNP, NAP1L3, PDCD2, DDX43, ABHD2, GABRG2, LOC393078, HACL1, GALNT12, LBP, LINC00260, CAV3, ATF6B, ZBTB25, DYNC2I1, SMARCA1, LATS2, TBC1D32, RAB10, GIP, LOC389199, JRKL,
NCKAP5, KLHL42, ERCC5, PRSS47P, PPP3R2, FASTKD1, MAP2, METAP2, EDNRA, PIGK, MARCHF4, SH3GL3, WDR11, ZNF257, DUSP22, NKIRAS1, NADSYN1, ZFP28, ARSF, C1QTNF3, LNPK, NAV3, PPP2R2A, MRPL13, RAD51AP2,
TDG, TMEM14B, DNAH3, LINC01144, NOAZFP, CUL3, DOCK7, SMUG1, TTN, SLC39A9, FGF14, CREBL2, SLITRK2, ART5, PAFAH1B2, OR10W1, REV1, C18ORF21, SLC35E1, FSIP1, RBMXL1, ARMC12, FBXO38, FANCB, PBRM1,
NMBR, TARBP1, IRS1, N4BP2L2, NSA2, GLRX2, ZNF678, OR8B2, ORM2, LINC00667, TMEM101, COQ2, INSIG1, EPB41L3, CLCF1, TAF13
